Organism: Homo sapiens
Source: Harmonizome dataset Pathway Commons Protein-Protein Interactions
Set type: interacting protein
Association: protein-protein associations from low-throughput or high-throughput protein-protein interaction data
Measurement: association by data aggregation

Genes (26):
ACVR1, ACVR2A, ACVR2B, BAMBI, BMPR1A, BMPR1B, BMPR2, CHRDL2, ENG, FKBP1A, GDF7, HRAS, MAP3K7, MAP3K7CL, MTUS2, NCOA3, NOG, NRAS, RRAS, SMAD1, SMAD2, SMAD3, SMAD5, SMAD9, SOSTDC1,
UBC

Gene list: BMP7
bone morphogenetic protein 7. The bone morphogenetic proteins (BMPs) are a family of secreted signaling molecules that can induce ectopic bone growth. Many BMPs are part of the transforming growth factor-beta (TGFB) superfamily. BMPs were originally identified by an ability of demineralized bone extract to induce endochondral osteogenesis in vivo in an extraskeletal site. Based on its expression early in embryogenesis, the BMP encoded by this gene has a proposed role in early development and possible bone inductive activity. [provided by RefSeq, Jul 2008] (NCBI Entrez Gene Database, 655)
Link: http://www.ncbi.nlm.nih.gov/gene/655
